Gene list: Influenza A virus (A/goose/Guangdong/1/1996(H5N1)) PA-X protein (gene: PA-X)
Species: Homo sapiens
Database: Enrichr library Virus-Host PPI P-HIPSTer 2020
Set type: human proteins that interact, or are predicted to interact, with a virus or viral protein
Resource: http://phipster.org/

Genes (12):
- YWHAE (tyrosine 3-monooxygenase/tryptophan 5-monooxygenase activation protein epsilon)
- YWHAZ (tyrosine 3-monooxygenase/tryptophan 5-monooxygenase activation protein zeta)
- RBL1 (RB transcriptional corepressor like 1)
- STAT1 (signal transducer and activator of transcription 1)
- GRB2 (growth factor receptor bound protein 2)
- YWHAQ (tyrosine 3-monooxygenase/tryptophan 5-monooxygenase activation protein theta)
- YWHAG (tyrosine 3-monooxygenase/tryptophan 5-monooxygenase activation protein gamma)
- YWHAH (tyrosine 3-monooxygenase/tryptophan 5-monooxygenase activation protein eta)
- YWHAB (tyrosine 3-monooxygenase/tryptophan 5-monooxygenase activation protein beta)
- RBL2 (RB transcriptional corepressor like 2)
- SRC (SRC proto-oncogene, non-receptor tyrosine kinase)
- RB1 (RB transcriptional corepressor 1)
